Compound: CHEMBL376503
Species: Homo sapiens
Database: DSigDB
Evidence: ChEMBL activity

Targets (5):
- BLM (BLM RecQ like helicase): Potency 8912.5 nM; Potency 28183.8 nM
- THRB (thyroid hormone receptor beta): Potency 28183.8 nM
- RECQL (RecQ like helicase): Potency 31622.8 nM
- HTT (huntingtin): Potency 10000.0 nM
- KAT2A (lysine acetyltransferase 2A): Potency 22387.2 nM
